Organism: Drosophila melanogaster
Source: Alliance of Genome Resources disease annotations
Evidence codes: IEA electronic annotation

Associated genes (2):
- FarO (Fatty acyl-CoA reductase in oenocytes): implicated via orthology, IEA based on FAR1 (Hsa)
- CG5065 (uncharacterized protein): implicated via orthology, IEA based on FAR1 (Hsa)

Disease: rhizomelic chondrodysplasia punctate type 4
A rhizomelic chondrodysplasia punctate that has material basis in homozygous or compound heterozygous mutation in the FAR1 gene on chromosome 11p15, which is required for the conversion of fatty acyl-CoAs to fatty alcohols, causing reduction or complete loss of FAR1 activity result in peroxisomal FAR1 deficiency.
Identifier: DOID:0081243
Synonyms: FATTY ACYL-COA REDUCTASE 1 DEFICIENCY; Peroxisomal Fatty Acyl-CoA Reductase 1 Disorder; PFCRD
Parent terms: is a rhizomelic chondrodysplasia punctata; is a lipid metabolism disorder
